a list of network drovn with MiMI
Homo sapiens, Enrichr library Enrichr Users Contributed Lists 2020

Set type: gene lists contributed by users
Resource: https://maayanlab.cloud/Enrichr

Genes (1632):
A2M ABCB1 ABI3 ABL1 ABL2 ABR ACACB ACAN ACAT2 ACD ACE2 ACTA1 ACTB ACTN1 ACTN4 ACVR1 ADAM10 ADAM17 ADAM2 ADCY8 ADH1A ADH1B ADH1C ADI1 AGER
AHNAK AIFM1 AKAP1 AKAP13 AKT1 AKT1S1 AKT2 AKTIP AMPD1 ANAPC1 ANAPC10 ANAPC11 ANAPC2 ANAPC4 ANAPC5 ANAPC7 ANG ANK1 ANKRD2 ANKS1A ANP32A ANP32CP ANXA3 AP2B1 APBA1
APBB1 APBB1IP APBB3 APEX1 APH1A APH1B APLP2 APOC3 APP APPL1 APRT APTX AQP3 AR AREG ARFGAP1 ARHGAP1 ARHGAP10 ARHGAP11A ARHGAP12 ARHGAP15 ARHGAP17 ARHGAP18 ARHGAP19 ARHGAP20
ARHGAP21 ARHGAP22 ARHGAP24 ARHGAP25 ARHGAP26 ARHGAP28 ARHGAP29 ARHGAP30 ARHGAP4 ARHGAP5 ARHGAP6 ARHGAP8 ARHGAP9 ARHGDIA ARHGDIB ARHGDIG ARHGEF1 ARHGEF11 ARHGEF12 ARHGEF16 ARHGEF17 ARHGEF18 ARHGEF2 ARHGEF3 ARHGEF4
ARHGEF5 ARHGEF6 ARHGEF7 ARHGEF9 ARID3A ARIH2 ARL3 ARNT ARNT2 ARPC1B ARRB1 ARRB2 ASL ATF1 ATF2 ATF3 ATF7IP ATM ATOH1 ATR ATRIP ATXN1 AURKA AURKB BAD
BAG1 BAK1 BANP BARD1 BAX BBC3 BBOX1 BCAR1 BCAR3 BCCIP BCL10 BCL2 BCL2L1 BCL2L11 BCL3 BCL6 BCR BID BIRC5 BLK BLM BLNK BLOC1S1 BMP4 BMPR1B
BMX BNIP3L BRAF BRCA1 BRCA2 BRCC3 BRF1 BSG BST1 BTBD2 BTC BTG1 BTK BTLA BTRC BUB1B BUB3 C1QA C1QBP CABLES1 CABLES2 CAD CALM1 CAMKK1 CANX
CAPN1 CARM1 CASP1 CASP3 CASP4 CASP5 CASP8 CASP9 CAST CAV1 CAV2 CBFB CBL CBX1 CBX3 CBX5 CCDC106 CCDC88A CCL17 CCL18 CCL22 CCL3 CCL3L1 CCL3L3 CCL4
CCL4L1 CCL4L2 CCL5 CCL7 CCNA1 CCNA2 CCNB1 CCNB2 CCNB3 CCND1 CCND2 CCND3 CCNE1 CCNE2 CCNG1 CCNH CCNK CCNO CCR4 CCT5 CD14 CD19 CD22 CD247 CD274
CD300LF CD33 CD36 CD38 CD4 CD40 CD40LG CD44 CD5 CD53 CD59 CD63 CD72 CD74 CD79A CD79B CD81 CD82 CD9 CDA CDC14A CDC14B CDC14C CDC16 CDC20
CDC23 CDC25A CDC25B CDC25C CDC26 CDC27 CDC37 CDC42 CDC5L CDC6 CDC7 CDH1 CDK2 CDK3 CDK4 CDK5 CDK5R1 CDK6 CDK7 CDK9 CDKN1A CDKN1B CDKN1C CDKN2A CDKN2B
CDKN2C CDKN2D CDKN3 CDT1 CDX2 CDYL CEACAM1 CEACAM5 CEACAM6 CEACAM7 CEBPA CEBPB CEBPZ CFB CHAF1A CHAF1B CHAT CHD3 CHEK1 CHEK2 CHGB CHN1 CHN2 CHUK CHURC1-FNTB
CISH CIT CITED1 CKS1B CLDN1 CLEC3B CLEC4A CLP1 CLSPN CLTC CMA1 CMPK1 CNKSR1 CNOT7 CNR1 CNTN1 CNTNAP1 COIL COL14A1 COL1A1 COL1A2 COL3A1 COL4A1 COL4A2 COL4A3
COL4A4 COL4A5 COL4A6 COPS2 COPS3 COPS4 COPS5 COPS6 COPS7A COPS8 COX17 COX5A COX6A1 COX6B1 COX7A2L CPE CPS1 CPSF4 CR2 CREB1 CREBBP CREM CRK CRKL CRMP1
CSF2RB CSK CSNK1A1 CSNK1D CSNK1E CSNK1G1 CSNK2A1 CSNK2A2 CSNK2A3 CSNK2B CTBP1 CTBP2 CTCF CTNNA1 CTNNB1 CTNND1 CTTN CUL4A CUX1 CUZD1 CXCL1 CXCL12 CXCL2 CXCL3 CXCL5
CXCL6 CXCR4 CYCS CYP19A1 CYP2A13 CYP2A6 CYP2A7 CYP2D6 CYP2D7 DAAM1 DAB1 DAP3 DAPK3 DAXX DBF4 DBN1 DCTN1 DDB1 DDB2 DDX21 DDX3X DDX5 DEF6 DEPDC1 DEPDC1B
DEPDC7 DGKQ DGKZ DGUOK DHCR24 DHPS DHX9 DIAPH1 DLC1 DLG1 DLG4 DLG5 DLL1 DLL4 DMP1 DNAJA1 DNAJA3 DNM1 DNM2 DNMT1 DOCK7 DOK1 DOK4 DOK5 DOK6
DRAP1 DSCAM DTNBP1 DTX1 DTX2 DVL2 DYNC1I1 DYNC1LI2 DYNLL1 DYRK1A E2F1 E2F2 E2F3 E2F4 E2F5 E4F1 EAPP ECT2 EDF1 EDNRB EEA1 EEF1A2 EEF2 EFEMP2 EFTUD2
EGF EGFR EGLN1 EGLN2 EGLN3 EGR1 EHD1 EIF2AK2 EIF2S2 EIF4EBP1 EIF5A2 ELL ENAH ENO2 EP300 EPB41 EPB41L3 EPB42 EPHA3 EPHB2 EPO EPOR ERBB2 ERBB3 ERBB4
ERCC1 ERCC2 ERCC3 ERCC4 ERCC5 ERCC6 ERCC8 ERF ERH ERRFI1 ESR1 ESR2 ETF1 EZH2 EZR F11 F12 FADD FANCA FAS FASLG FASN FBL FBXO11 FBXO7
FBXW7 FCGR2A FCGR2B FCGR2C FCHSD2 FEN1 FER FGD1 FGD2 FGD3 FGD4 FGF2 FGR FH FHL2 FHL5 FLNA FLOT1 FLOT2 FLT3 FLT4 FMNL1 FN1 FNTA FNTB
FOSL1 FOXA3 FOXC1 FOXG1 FOXL2 FOXM1 FOXO1 FOXO3 FOXO4 FRS2 FSHR FURIN FXYD6 FXYD6P3 FYN FZD1 FZD5 FZR1 G3BP1 G3BP2 GAB1 GAB2 GAB4 GABRB1 GAPDH
GATA1 GATA2 GCLC GCLM GDF5 GDI1 GDI2 GEMIN4 GFI1 GFI1B GGCX GHR GIGYF1 GIPC1 GIT1 GIT2 GJA1 GJA3 GJB2 GJB5 GLG1 GLI2 GLI3 GLMN GMIP
GNAI1 GNAI2 GNAQ GNB4 GNG11 GNG12 GNL3 GOLGA2 GOT1 GP1BB GP2 GP9 GPHN GPS1 GPS2 GRAP2 GRB10 GRB2 GRB7 GRIN2B GRK1 GRK5 GSK3A GSK3B GSTM2
GSTM4 GTF2A1 GTF2A2 GTF2F2 GTF2H1 GTF2H2 GTF2H2C GTF2H2C_2 GTF2H3 GTF2H4 GTF2I GYS1 GZMA HABP4 HADHA HADHB HAPLN1 HBA1 HBA2 HBEGF HDAC1 HDAC2 HDAC3 HDAC4 HDAC5
HES1 HEY2 HGD HGF HGFAC HGS HIF1A HIF1AN HIF3A HIPK1 HIPK2 HIRA HMGA2 HMGB1 HMGB2 HMMR HMOX1 HNF1A HNF4A HNRNPC HNRNPCL1 HNRNPCL2 HNRNPCL4 HNRNPL HNRNPU
HOXA10 HOXA5 HOXD9 HPN HPS6 HR HRAS HSD17B2 HSP90AA1 HSP90AA4P HSP90AB1 HSP90AB3P HSP90B1 HSP90B2P HSPA1A HSPA1B HSPA1L HSPA5 HSPA8 HSPA9 HSPB1 HSPD1 HTR1F HTRA1 HTT
HUWE1 ICMT ID2 ID3 IDH3B IFNAR1 IGF1 IGF1R IGF2 IGFBP1 IGFBP3 IGSF8 IKBKB IKBKG IL2RB IL3 IL4R IL6ST ILF2 ILK IMPDH2 INCA1 ING1 ING4 ING5
INPP5B INPP5D INPPL1 INS INSR IQGAP1 IRAK1 IRF2 IRS1 IRS2 IRS4 ITCH ITGA2 ITGA3 ITGA5 ITGA6 ITGA7 ITGA9 ITGAV ITGB1 ITGB3 ITGB3BP ITGB4 ITGB8 ITK
ITPR1 ITSN1 JAG1 JAG2 JAK1 JAK2 JAK3 JMY JUN JUP KALRN KCNA2 KCNIP3 KDR KHDRBS1 KIF15 KIF20A KIR2DL1 KIR2DL2 KIR2DL3 KIR2DL4 KIR2DL5A KIR2DL5B KIR2DP1 KIR2DS1
KIR2DS2 KIR2DS3 KIR2DS4 KIR2DS5 KIR3DL1 KIR3DL2 KIR3DL3 KIR3DP1 KIR3DS1 KISS1 KIT KLF4 KLF6 KLKB1 KLRB1 KLRC1 KLRC4 KPNA2 KPNA3 KPNB1 KRAS KRT10 KRT27 KTN1 LAIR1
LAIR2 LAMA4 LCK LCN2 LCP2 LEF1 LFNG LIFR LIG1 LIG3 LILRA1 LILRA2 LILRA3 LILRA4 LILRA6 LILRB1 LILRB2 LILRB5 LIMK1 LRP1 LRP10 LUM LYN MAD2L1 MAD2L1BP
MAD2L2 MADCAM1 MAGEB18 MAGI2 MAGI3 MAL2 MALL MAML1 MAML2 MAML3 MAP2K1 MAP2K2 MAP2K4 MAP3K11 MAP3K14 MAP3K5 MAP3K7 MAP3K8 MAPK1 MAPK10 MAPK14 MAPK3 MAPK8 MAPK8IP1 MAPK8IP2
MAPK9 MAPKAPK2 MARCKS MAST1 MAST2 MAST3 MATK MATR3 MAX MBD1 MBD4 MBP MCF2 MCF2L MCM10 MCM2 MCM3 MCM4 MCM5 MCM6 MCM7 MCM8 MDC1 MDM2 MDM4
MECP2 MED1 MED17 MEF2C MEN1 MEP1A MET METTL1 MFNG MGST3 MICAL1 MITF MKI67 MMP1 MMP10 MMP13 MMP14 MMP16 MMP2 MMP7 MMP9 MNAT1 MNDA MNT MPG
MPHOSPH6 MRAS MS4A2 MS4A3 MSH2 MSN MST1R MSX1 MT-CYB MT1X MT2A MTA1 MTA2 MTCP1 MUC1 MUC20 MUC4 MUTYH MVP MYBL2 MYCN MYH9 MYLK MYO7A MYO9A
MYO9B MYOD1 NAE1 NBN NCAN NCBP2 NCBP2L NCF1 NCF1B NCF1C NCK1 NCK2 NCOA1 NCOA2 NCOA3 NCOR1 NCOR2 NCSTN NDN NEDD4 NEDD8 NEDD9 NEK2 NET1 NEU3
NEUROD6 NF2 NFIL3 NFKB1 NFKB2 NFKBIA NFKBIB NFKBIE NFYA NFYB NGEF NGF NGFR NKRF NLN NME1 NMT1 NMT2 NOS1 NOS3 NOTCH1 NPAT NPDC1 NPM1 NQO1
NR3C1 NR3C2 NR4A1 NR4A2 NR5A1 NRAS NRG1 NRP1 NTHL1 NTRK1 NTRK3 NTS NTSR1 NTSR2 NUCLEOLIN NUMB NUMBL NUP50 NXF2 NXF2B OBSCN OCRL OGG1 OGT ONECUT1
OPHN1 OPN1LW OPN1MW OPN1MW2 OPN1MW3 OS9 OXSR1 P2RX1 PABPC1 PABPC3 PABPN1 PAFAH1B3 PAG1 PAK1 PAK1IP1 PARD6B PARP1 PAX6 PCBD2 PCDHA4 PCNA PDCD1 PDE3B PDE6D PDGFRA
PDGFRB PDK1 PDK2 PDPK1 PDPK2P PDX1 PEA15 PECAM1 PER1 PF4 PF4V1 PFKFB2 PFN1 PGD PGK1 PGR PHB2 PHKA1 PHKG2 PIAS1 PIAS2 PIAS3 PIAS4 PICK1 PIGA
PIK3C2A PIK3C2B PIK3CA PIK3CB PIK3CG PIK3R1 PIK3R2 PIK3R3 PILRB PIN1 PITPNM1 PKLR PKMYT1 PKN1 PKN2 PLAGL1 PLAT PLAU PLCG1 PLCG2 PLD1 PLD2 PLEKHG2 PLEKHG5 PLG
PLK1 PLK3 PLXNA1 PLXNB1 PML POFUT1 POLA1 POLA2 POLB POLD1 POLD2 POLD3 POLD4 POLE POLE2 POLL POLR2A POLR2B POLR2C POLR2D POLR2E POLR2F POLR2G POLR2H POLR2I
POLR2J POLR2J2 POLR2J3 POLR2K POLR2L POLRMT POT1 POU3F2 POU3F3 POU5F1 POU5F1B PPA1 PPARG PPL PPM1A PPM1B PPM1F PPP1CA PPP1R12A PPP1R13B PPP1R13L PPP2CA PPP2CB PPP2R1A PPP2R1B
PPP2R3A PPP3CC PRC1 PREP PREX1 PRG2 PRIM1 PRIM2 PRKACA PRKAR1A PRKCA PRKCD PRKCH PRKCQ PRKCZ PRKD1 PRKDC PRKG1 PRKRA PRMT1 PRNP PROZ PRPF40A PRPF8 PRSS1
PRSS2 PRSS3 PRSS3P2 PSEN1 PSEN2 PSENEN PSG1 PSG3 PSG4 PSG6 PSG7 PSG8 PSG9 PSMA7 PSMB10 PSMB2 PSMB5 PSMC3 PSMD11 PTEN PTGFRN PTGS2 PTHLH PTK2 PTK2B
PTMA PTP4A3 PTPN1 PTPN11 PTPN12 PTPN18 PTPN2 PTPN3 PTPN6 PTPRB PTPRC PTPRF PTPRJ PTTG1 PTTG2 PTTG3P PUF60 PXN PYHIN1 PZP RAB1A RAB3D RAB4A RABAC1 RAC1
RAC2 RAC3 RACGAP1 RAD23B RAD50 RAD51 RAD52 RADIL RAF1 RAG1 RALA RALB RALBP1 RALGDS RANBP10 RANBP9 RAP1GDS1 RAPGEF1 RASA1 RASD2 RASGRF1 RASGRF2 RASGRP2 RASGRP3 RASSF2
RASSF4 RASSF5 RB1 RBL1 RBL2 RBM4 RBP3 RBPJ RCHY1 RCVRN RECK RECQL4 RECQL5 REG1A REG1B REG3A REG3G REL RELA RELB RFC1 RFC2 RFC3 RFC4 RFC5
RFX1 RHOA RHOB RHOBTB1 RHOBTB2 RHOC RHOD RHOF RHOG RHOH RHOJ RHOQ RHOT1 RHOT2 RHOU RHOV RHPN1 RHPN2 RHPN2P1 RIF1 RIN1 RIN2 RIPK1 RIT1 RIT2
RNF216 ROCK1 ROR2 ROS1 RPA1 RPA2 RPA3 RPL11 RPL13 RPL13A RPL18 RPL30 RPL5 RPL6 RPL7 RPL7A RPLP2 RPS10 RPS11 RPS13 RPS14 RPS16 RPS18 RPS19 RPS20
RPS27 RPS3 RPS3A RPS4X RPS5 RPS6KA1 RPS6KA2 RPS6KA3 RPS6KA4 RPS6KA5 RPS6KB1 RPS8 RRM2 RRM2B RTKN RUFY3 RUNX1 RUNX2 RUNX3 RYBP S100A2 S100A4 S100A8 S100B SAE1
SAT1 SCAMP1 SCMH1 SCP2 SDC1 SDC2 SEC16A SELE SERBP1 SERPINA3 SERPINB9 SERPING1 SERPINH1 SET SETD7 SETDB1 SETSIP SFN SFPQ SGK1 SH2B2 SH2B3 SH2D1B SH2D2A SH2D3C
SH3BGRL SH3BGRL3 SH3BP1 SH3BP2 SH3D19 SH3KBP1 SH3RF1 SHC1 SHC2 SHC3 SHOC2 SIGLEC10 SIGLEC11 SIGLEC16 SIGLEC6 SIN3A SIRPA SIRT1 SIX5 SKIL SKP1 SKP2 SLA2 SLAMF6 SLC2A4
SLC35D1 SMAD1 SMAD2 SMAD3 SMAD4 SMAD5 SMAD6 SMAD9 SMARCA4 SMARCA5 SMARCB1 SMC1A SMG1 SMN1 SMN2 SMUG1 SMURF1 SMURF2 SNAP29 SNAPIN SNRPA1 SNRPN SNURF SNW1 SNX2
SOCS1 SOCS2 SOCS3 SORBS2 SORT1 SOS1 SOS2 SOX11 SOX18 SP1 SP3 SPDYA SPEN SPN SPOCK1 SPOCK3 SPP1 SPRED2 SPSB1 SRC SRF SRGAP1 SRGAP2 SRGAP3 SRGN
SSTR2 SSTR3 SSX1 SSX2 SSX2B SSX3 SSX4 SSX4B SSX5 SSX6P SSX7 SSX8P SSX9P ST14 STAP1 STARD13 STARD8 STAT1 STAT3 STAT5B STAT6 STK11 STK4 STMN1 STOML3
STRN STRN4 STUB1 STX5 SUB1 SULT1E1 SULT2A1 SUMO1 SUPT6H SYDE1 SYDE2 SYK SYN1 TAF1 TAF1A TAF1B TAF1C TAF1L TAF9 TAF9B TAGAP TBK1 TBP TCEA1 TCF3
TCL1A TCL1B TDG TEC TEP1 TERF1 TERF2 TERF2IP TERT TFAP2A TFAP2C TFDP1 TFDP2 TFDP3 TFE3 TFG TFPI TGFA TGFB1 TGFBR1 TGFBR2 TGIF1 TGM2 THBS1 THBS2
THEM4 THRA THRB TIAM1 TICAM1 TIMM50 TIMP1 TIMP2 TIMP3 TIMP4 TINF2 TK1 TLE1 TLE2 TLN1 TLR2 TLR4 TLR5 TMEM62 TMSB4X TNF TNFRSF10A TNFRSF10B TNFRSF10C TNFRSF10D
TNFRSF1A TNFRSF1B TNFSF11 TNIP2 TOB1 TOP1 TOP2A TOP2B TOPBP1 TOPORS TP53 TP53BP1 TP53BP2 TP53INP1 TP53RK TP63 TP73 TPD52 TPD52L1 TPD52L2 TPD52L3 TPTEP2-CSNK1E TRADD TRAF2 TRAF6
TREH TREML1 TRIAP1 TRIB3 TRIO TRIP10 TRIP6 TRPC1 TSC1 TSC2 TSC22D1 TSC22D3 TSG101 TSPAN4 TSPYL2 TUBA1A TUBA3C TUBA3D TUBB TUBB6 TWIST1 TXK TXN TYK2 UBB
UBC UBE2A UBE2C UBE2D1 UBE2E1 UBE2I UBE2K UBE2L3 UBE2L5 UBE2M UBE3A UBL7 UBQLN4 UBTF UCHL1 UCP1 UCP2 UGT1A1 UGT1A6 UHRF2 UNC119 UQCRH UQCRHL UROD USP10
USP2 USP7 USP9X UTP14A UTP14C UXS1 UXT VASP VAV1 VAV2 VAV3 VCAN VCL VEGFA VEGFC VEZT VHL VIM VRK1 VTN WASF1 WASL WDR12 WDR33 WEE1
WIPF2 WNK1 WNT5A WRN WT1 WWOX XAB2 XPA XPC XPO1 XPO6 XRCC1 XRCC5 XRCC6 YAP1 YBX1 YWHAB YWHAE YWHAG YWHAH YWHAQ YWHAZ YY1 ZAP70 ZCCHC10
ZEB1 ZFHX3 ZFP36 ZHX1 ZNF148 ZNF24 ZYX
